GO term: sex differentiation
Species: Mus musculus
Database: Gene Ontology annotations
Description: The establishment of the sex of an organism by physical differentiation.
Identifier: GO:0007548
Parent terms: is a developmental process involved in reproduction
Child terms with annotated genes: development of animal secondary sexual characteristics (13); development of primary sexual characteristics (280); female sex differentiation (168); male sex differentiation (201); genitalia development (52)
Aspect: biological process
Further genes annotated only to more specific terms: 341
Evidence codes: IBA biological aspect of ancestor; IEA electronic annotation; IMP mutant phenotype

Genes annotated directly (7):
- Cntfr (ciliary neurotrophic factor receptor): acts upstream of or within, IMP PMID:10526311
- Wnt4 (WNT family member 4): acts upstream of or within, IMP PMID:9989404
- Hnf4a (hepatic nuclear factor 4, alpha): acts upstream of or within, IMP PMID:17412818
- Tcf21 (transcription factor 21): acts upstream of or within, IMP PMID:15289436
- Stat5b (signal transducer and activator of transcription 5B): acts upstream of or within, IMP PMID:17412818
- Amhr2 (anti-Mullerian hormone type 2 receptor): acts upstream of or within, IMP PMID:8895659 | involved in, IEA
- Bax (BCL2-associated X protein): acts upstream of or within, IMP PMID:15342910

Genes annotated directly: involved in, IBA (6):
- Dmrt1 (doublesex and mab-3 related transcription factor 1)
- Dmrt2 (doublesex and mab-3 related transcription factor 2)
- Dmrt3 (doublesex and mab-3 related transcription factor 3)
- Dmrta1 (doublesex and mab-3 related transcription factor like family A1)
- Dmrta2 (doublesex and mab-3 related transcription factor like family A2)
- Dmrtb1 (DMRT-like family B with proline-rich C-terminal, 1)
